Organism: Homo sapiens
Source: Enrichr library Rummagene signatures
Set type: gene sets mined from supplementary tables of open-access papers
Resource: https://rummagene.com/

Labelled up (634):
GDF3, ATL1, CEMIP2, PTPRB, DNAJC21, CNNM2, CC2D2B, RGS11, TNS1, RASGEF1B, IFI27L1, TRIM2, SNTB2, TMOD1, SIGIRR, STOM, TNXB, SMPDL3B, RAB27A, MTERF2, CEBPD, CPE, BCL6, KANSL1L, KAT2B,
PSMB9, CAMKK1, SIRT5, LRP11, HYAL1, F2RL3, ZNF385A, RHOU, KMT2E, CYP2U1, CALCRL, RAPGEF5, ACTA2, ULK1, TGFBR3, LRRC37A3, CDH24, CDH11, DMXL2, FAM107A, TRIOBP, CDKN2D, HSPB8, COBLL1, LGALSL,
NEK1, TSC22D3, EPAS1, ANAPC16, SERPINE2, UBL3, ISG20, MYO7B, ZNF655, DTX3L, IGSF9B, SLC12A7, SEC11C, IFIT2, PLPP3, TMEM273, PLVAP, SH3BGRL2, ST8SIA6, ELMO1, TNRC6B, AK9, PROCR, ZNF326, PALM,
DSTN, PRKCZ, GRAMD4, AVIL, TGM2, PLPP1, ZFHX2, ZFAND2B, TSC2, DOK4, FBXO3, UNC13D, GPER1, TBC1D10A, ADAMTS1, ITGA9, ATP8A1, FLVCR2, MPP7, DNAJC1, FGR, SLC8B1, CD14, LAT2, BCL3,
NRG3, FHDC1, PRKAA2, PLEKHG3, CXXC5, DUSP3, RBMS2, ITPR1, TFEB, SLC25A37, HAUS7, LYST, EXOC3L2, OSBPL1A, ARHGAP31, TNXA, SYNPO, OAS2, TOB1, NPEPPS, NDRG4, ISYNA1, ASAP3, MTURN, FAM124A,
PCDHGC3, DOK5, KCNJ18, ACACB, B3GNT8, DYNC2H1, SOX13, TANC2, ABCG1, HSPA1A, TCN2, NOVA2, PHOSPHO1, RIN3, EPB41L1, SLC16A2, PAG1, CCDC159, VGLL4, ARL4A, MAP3K12, NPAS2, ADD1, IL1R1, MEF2A,
GBP1, HEG1, GHR, AMY2A, NAP1L2, CD79B, SYTL4, OSMR, CYP1B1, SPAG9, MST1, ADAM8, FAM167B, AMY1C, PCDH7, ADAMTSL4, GPD1L, GPNMB, GSE1, FMOD, PARM1, EPB41L4A, NHSL3, BMPER, CCDC68,
ZBTB38, SRSF8, LLGL2, ZMIZ1, DDIT4, POF1B, SPTAN1, TBC1D2, VEGFA, MAGI2, KCNN3, AMIGO1, COL8A2, TMBIM1, HCN3, CARD10, ACSL5, ARHGAP4, PPP1R14A, HSPA12B, JPH4, MRAS, C2CD5, FOXS1, LGALS9B,
FGD6, ISCU, MPZL2, NHERF2, NOSTRIN, SYNC, CALCOCO2, NOS3, PPFIBP2, ADAMTS15, S100A4, INSIG1, AOC3, PXK, LGALS3, TUBE1, PIK3R3, ARL4C, COQ8A, RNASE1, STARD8, RASSF3, CEP85L, KLF11, NXF1,
NFYC, RPAP2, AHDC1, PGM5, IRAK4, GDPD5, PBX1, MALT1, STIM2, BATF2, FRY, CRBN, LIMS2, PREPL, PLCG2, CRISPLD2, FNIP2, CSF2RB, IL18BP, DNAI4, FXYD6, CASK, MOK, AMY1A, AMY1B,
ELF1, HIP1, RFX3, NHSL2, DNHD1, PCGF2, THY1, GNAZ, CTSH, PARP9, PTPRJ, IGFBP5, BMAL1, ALDH2, CDC42EP4, RIN1, SOCS5, SULF1, NPTXR, LRRC75A, SIK3, EFR3B, SEMA3F, SPSB2, TCEAL1,
FGFR3, BFSP1, FGF2, HCFC2, NET1, ZC3H8, SNCG, IFIT3, HVCN1, FLI1, TLR3, PAPPA, RASSF9, SLC12A6, XAF1, ZNF423, RBPMS, MMRN2, AGPAT4, CCDC69, STMN3, THADA, FBF1, ITGA1, JAK2,
NTN1, CHN1, STXBP1, COX7A1, NR1D1, CGNL1, PRSS35, TNS2, EPHB4, SCUBE3, COL9A3, TPST2, RFX1, CLDN15, PLCD4, CLK4, SP1, DUSP5, HECA, KLF2, AKAP13, ITGB4, ANKRD33B, FGF18, EVA1C,
NEO1, SEMA6A, SETDB2, AQP1, HIBCH, SLC2A14, INSR, BGN, TPCN1, NLRP1, ERO1B, NIPAL3, KCTD12, ITGA3, INPP5K, RYBP, SYTL2, NPR1, SH3BP2, FBXW7, CCM2L, CYB5R5, MCPH1, CARHSP1, TAP1,
CEMIP, SMIM10L1, FAS, PIK3C2B, SLC22A4, THRB, MAP3K1, HEATR5B, MDGA1, SELPLG, CALHM2, ARL4D, MYOM3, SLC68A1, ZNF467, ALS2CL, WBP1, CDON, ASS1, PRR5, GBP3, BCL9L, CNKSR3, SPTBN1, CRACDL,
ETS2, CEP112, MEDAG, APOL1, EMP3, PROX1, GABPA, ZNF182, SNX25, NFKBIA, OAS1, SPATA13, ZDHHC17, TLE1, KLRD1, SLK, DRC3, DENND2A, NFAT5, PTGS1, LRP4, SYNE3, MN1, IRF9, PPM1L,
CAMLG, MR1, DYNLT5, ANK1, HYAL2, NCOA3, LRRC37A2, STPG1, SH3KBP1, IL33, ARHGEF3, L3MBTL1, FCHO2, GSN, LGALS9C, PRICKLE1, SGMS1, SDSL, WDSUB1, FLOT1, MBOAT1, SRL, FBN1, NR3C1, ELN,
RGS2, PLEC, PTPN12, OMA1, POGLUT1, STING1, TMEM205, SLC5A3, SHE, EHBP1L1, PARD6A, SLC49A4, SESN3, BCAM, GNA14, ITPRIP, MMP24, CMKLR1, ESYT2, ADPRH, TXNIP, PTHLH, HSD17B12, GJA5, PLCB4,
IFI27L2, SYNJ1, STAT6, FOXP1, GJC2, FILIP1L, PLAC9, ZFP36L1, GLIS3, ZNFX1, BSN, ST6GALNAC1, LRRC1, CTTNBP2NL, PGAP1, VSIR, NDRG1, NR4A1, LHX6, ATP8B2, GLIS2, VSTM4, GUK1, MOB2, ACKR3,
TAF8, MSRB3, MST1L, CLSTN3, KLF8, OGDH, NAB1, B3GNT7, EPHX1, IFT140, MROH6, RAB29, IRAK3, AHCYL2, IPCEF1, RASSF5, DHH, ACKR4, RARG, GABPB2, STOX2, PTPN13, APOL6, ALDH3A2, CAMK1D,
ADARB1, CEP350, TEK, MTMR11, APOL2, WNT2B, LNPEP, CD74, KCND1, PLCD3, KLF9, AFTPH, AHNAK2, TCF7L2, PLEKHA6, LGALS9, POLR3GL, CFP, TMTC1, TBC1D32, AMY2B, WNK1, SLCO2A1, ATXN3, GABBR1,
ADCY4, PTPRG, CHD9, CCDC66, IFI27, MKNK2, RAPGEF4, DNM3, GLUL, ANKRD26, PLA2G6, PLBD1, ENDOD1, RNPC3, ALDH1A2, NADK, KAT2A, LMBRD2, GCH1, CKB, SERPINB1, PDLIM4, TENT5C, TTC7A, IQCE,
DNASE1L1, ACP5, TTLL11, COL23A1, ELMO2, KANK3, CREBRF, RECK, FBLN2, DLL1, HSPA1B, VANGL1, PPM1D, SMAD9, KLF4, TSC22D1, ZBTB46, TIMP1, LPCAT4, AP1G2, GPR162, APOL3, HIF3A, DUSP1, PMEPA1,
KCNJ12, TLR5, TMEM38A, RAB6B, SHANK3, PLA1A, APOL4, LRRC37A, CASKIN2, VASN, SGMS2, MCF2L, HECTD2, SLC2A3, PER1, RNF125, AOPEP, LRRC28, CYYR1, FXYD6P3, CPNE8, DLG4, KIAA0825, SYNE1, DENND2D,
ZCCHC24, CDH22, PML, ATP2A3, FHIP1B, KRAS, LYNX1-SLURP2, ENSA, KCNN4, ARHGEF40, KICS2, MINDY1, GBP2, ENTPD1, LRRC37B, CROT, JAG1, YBX3, NFE2L2, CFLAR, ALPL, BAIAP2, RAMP2, AVPI1, CADPS2,
G0S2, IL10RA, PTPN6, SYNGAP1, NR2F2, UGP2, HAPLN1, LYNX1, CRTAC1

Gene set: PMC10168696-elife-81370-supp5.xlsx-both up-Unnamed 0
Study: PMC10168696
